Organism: Drosophila melanogaster
Source: FlyEnrichr library GO Biological Process GeneRIF Predicted zscore
Set type: genes predicted for the term from their co-expression with genes already linked to it

Genes (12):
Orc4 cid Nup154 Prat rig Mcm2 PolD1 Cpsf73 Sas-4 feo Marcal1 Grip71

Gene set: female pronucleus assembly (GO:0035038)
